Disease: hyperlipoproteinemia type IV
Species: Rattus norvegicus
Database: Rat Genome Database disease ontology annotations
Description: A hypertriglyceridemia disorder, often with autosomal dominant inheritance. It is characterized by the persistent elevations of plasma TRIGLYCERIDES, endogenously synthesized and contained predominantly in VERY-LOW-DENSITY LIPOPROTEINS (pre-beta lipoproteins). In contrast, the plasma CHOLESTEROL and PHOSPHOLIPIDS usually remain within normal limits.
Identifier: DOID:1172
Synonyms: carbohydrate inducible hyperlipemia; endogenous hyperlipidaemia; familial hyperlipoproteinemia type 4; Familial Type IV Hyperlipoproteinemia; Fredrickson type IV hyperlipoproteinemia; Fredrickson type IV lipidaemia
Parent terms: is a Hypertriglyceridemia; is a Hyperlipoproteinemias
Evidence codes: ISO sequence orthology

Genes annotated directly (1):
- Apoa5 (apolipoprotein A5): ISO from CTD; ISO from OMIM
